Set: RNA Polymerase II Transcription Elongation
Species: Homo sapiens
Database: Harmonizome dataset Reactome Pathways 2014
Link: http://www.reactome.org/PathwayBrowser/#/R-HSA-75955
Set type: pathway

Genes (42):
POLR2F, POLR2B, NELFA, CDK9, NCBP2, NCBP1, POLR2C, SUPT16H, SUPT4H1, POLR2J, CCNH, CDK7, POLR2D, GTF2H4, ELOA, ELL, SSRP1, GTF2H3, GTF2H2, POLR2I, MNAT1, POLR2G, NELFE, POLR2L, SUPT5H,
ELOB, ERCC3, CCNT1, TCEA1, CTDP1, CCNT2, ERCC2, POLR2A, NELFCD, GTF2H1, POLR2K, POLR2H, POLR2E, ELOC, GTF2F1, GTF2F2, NELFB
